Parietal and chief cells, Stomach
Homo sapiens, ScType database

Tissue: Stomach

Expressed markers (15):
- ALB (albumin)
- ANGPTL3 (angiopoietin like 3)
- APOBEC2 (apolipoprotein B mRNA editing enzyme catalytic subunit 2)
- ATP4A (ATPase H+/K+ transporting subunit alpha)
- ATP4B (ATPase H+/K+ transporting subunit beta)
- CKM (creatine kinase, M-type)
- ETNPPL (ethanolamine-phosphate phospho-lyase)
- FGA (fibrinogen alpha chain)
- FGB (fibrinogen beta chain)
- FRMD1 (FERM domain containing 1)
- PAQR5 (progestin and adipoQ receptor family member 5)
- RP11-467I20.6
- SIGLEC11 (sialic acid binding Ig like lectin 11)
- SLC60A1 (solute carrier family 60 member 1)
- TRIM50 (tripartite motif containing 50)
